Organism: Homo sapiens
Source: miEAA, NPInter mature

microRNAs (24):
- hsa-miR-93-3p
- hsa-miR-485-3p
- hsa-miR-4262
- hsa-miR-181b-3p
- hsa-miR-20b-3p
- hsa-miR-519d-3p
- hsa-miR-493-5p
- hsa-miR-106b-3p
- hsa-miR-130a-3p
- hsa-miR-543
- hsa-miR-199a-5p
- hsa-miR-5195-3p
- hsa-miR-23c
- hsa-miR-199b-5p
- hsa-miR-6884-5p
- hsa-miR-142-3p
- hsa-miR-145-3p
- hsa-miR-23b-3p
- hsa-miR-23a-3p
- hsa-miR-106a-3p
- hsa-miR-129-5p
- hsa-miR-5590-3p
- hsa-miR-526b-3p
- hsa-miR-376a-3p

microRNA set: ZNF419
